Phenotype: Hypersegmentation of proximal phalanx of second finger
Species: Homo sapiens
Database: Human Phenotype Ontology gene annotations
Description: Presence of an additional phalanx-like bone, producing an extra, wedge-shaped bone at the base of the proximal phalanx of the second finger.
Identifier: HP:0006206
Parent terms: is a Abnormality of the proximal phalanx of the 2nd finger

Genes with this phenotype in their diseases (1):
- GDF5 (growth differentiation factor 5): brachydactyly type C (OMIM:113100)
